# EPHB4 (EPH receptor B4)

Organism: Homo sapiens
Source: KEA3, STRING library
Content: functional partners from STRING

Associated proteins (1432):
CLIP4, NR4A1, SERPINH1, DIRAS1, C8B, ALPL, DDR1, UGP2, RIT1, WNT4, RAB5A, IGHV4-38-2, DVL1, SRC, SELP, LYVE1, RORA, PASK, FGF1, RAD51C, ZSCAN5A, ZSCAN22, FRMPD2, DCUN1D1, CRK,
PTPRQ, EFNB1, PTPRN2, CDH1, ERAS, ATRX, ZFYVE1, FBF1, PPM1F, VAV1, PROX2, HRAS, SOX18, PTPRO, SEMA5B, CSNK1G3, CSF1R, RHOV, ATP13A5, RHEBL1, GDF6, RRAD, SOX2, PLG, TSSK4,
SERPINE1, UBE2L3, TNS1, PLXNA4, YES1, INHBA, PCDHGA1, UBE2D2, EZH2, GRID2IP, ZNF454, MYL2, DLG2, PIK3R1, MAPK11, TRAM2, DAB2, FZD5, FKBP10, VAPA, GRIN2B, BPTF, SHH, ATP13A4, ENAH,
DAAM2, MAPK14, REC8, PLCB4, ARF1, GRIK1, KIF11, NUMB, RHBDL2, PTPN21, ANKDD1A, SLIT1, LRP8, SLC7A1, ITPKB, VAV3, PDP2, PPP2R5D, SEMA3E, WEE1, UBE2W, ANKAR, SRRT, HSP90B1, RGS14,
MRAS, TNKS, ARL5C, FGFR4, RTL3, TRIM23, WNT3, VPREB1, CPN2, BAZ2B, ARL10, ABLIM3, NRXN3, PTPRK, RESP18, SLC11A1, ITSN2, PLCH2, INPPL1, ARL11, NUMBL, CDH17, CAVIN1, GRIA3, RPL10L,
PLCL2, KIF7, PAX2, TIMP1, RGS10, INS, BMP7, TBC1D3G, LRFN3, WNT5A, EFNA3, LNX2, CD44, LNX1, PTEN, IGF2, CSPG4, AJUBA, TSC1, MTA2, VAV2, RABGGTB, MAP7D1, DYSF, NCK2,
TUBGCP2, TRIP13, HMGB2, CDC20, ESX1, ANGPTL4, VANGL2, RIT2, MAP2K5, RAC1, NTF3, TFRC, AFDN, EP300, PKLR, MTOR, CAMK2G, BGLAP, ZNF8, ACP5, MTA3, MED12, STAT1, LPP, HGF,
KRT19, HNF4G, CREB1, MMP9, AP2B1, PLCD1, MOSPD1, PDLIM7, TIAM1, OCRL, RAD51D, EPS15L1, EGFR, NLGN4X, KAT8, DMC1, GRM1, ATF6B, DNAJC6, PTPRD, MAPK12, ARL5B, SPRED2, UBE2D3, UBE2K,
ADGRB3, ACE, MST1R, ZNF622, GJA4, RALB, PTN, PRKDC, RPS3, PTPN9, NRP2, ARF5, MCM3, KLRG2, INHBB, MMP2, PPP2R5E, RGS1, LDB1, NAPB, ANKRD60, DLG3, NR4A3, IRS2, PARD3B,
TBC1D3K, INPP5B, FKBP15, CRB1, MMP13, NFATC1, PTPN6, MAG, PDZD4, RAP1B, KIF1C, IGHV3-43D, SMAD3, SKP1, WNT10B, UNC5C, UBE2T, WNT3A, GIT1, NOG, RAD51B, PIM1, ASH1L, DSTN, PARP2,
PPM1B, ITGB8, CTNND1, ZFYVE19, PPP2R5B, MCM4, PIM2, APC2, PTPN7, AGFG1, SFN, FKBP7, ACP1, ZC3HAV1L, ERBB3, RHOBTB1, TMEM47, FRAT2, BIRC6, DUSP1, ANKHD1, PIGA, TGFB1, PRKAA2, SDCBP,
SPHK1, WNT9A, TIAM2, PARD3, RAP2A, TBC1D28, DOCK1, H2AZ2, CLSTN2, MAP3K15, TBC1D3B, KIRREL1, RGS6, RAC3, PLCB3, CENPE, RASL11A, CLSTN3, AXIN2, COL1A2, TNK2, LUM, CLDN5, PPP2CB, ADGRA2,
COL18A1, RERGL, EXOC2, CDK19, GRAP2, PPM1K, NCAM1, GYS1, PCDHAC2, PDPN, MTA1, RASA1, RAB14, MAPKAPK5, RGS13, RGS7, ARVCF, MMP14, KRT20, PTPN3, CDK1, UBR5, BMP8B, RASIP1, ANKS1B,
EPCAM, NGEF, TSKU, UBE2O, UBE2J1, YWHAE, KIF2C, INTS2, ANK1, NGFR, CCN1, ERLEC1, FKBP9, PTPRG, MSTN, PTH1R, DPY30, CIMIP6, GATA4, CDH5, STYXL2, PPM1G, AKT1, FGF2, LRP5,
RGS3, NTNG2, APH1B, FMN1, ALG1L2, SEMA3B, SLC6A16, TNFRSF14, CSNK2B, PTPN12, NES, YWHAQ, BMP8A, VEGFC, EPHA8, ILKAP, GDF1, PKHD1L1, SEMA4A, FOXM1, MMP1, FKBP2, PKP3, CTNNA2, DOK5,
ASB7, PRRT3, EFNA2, KIF16B, PDGFA, EPHA1, SEMA4D, PBRM1, DUSP7, CCBE1, ADAM10, WNT2B, SIL1, ATF2, ZNF254, CSNK1G1, GRB2, LDB2, PIK3CD, RIN1, SHANK2, E2F8, SGK3, ADAMTS1, CLSTN1,
TGFB2, CD34, RGS11, ATN1, ERBB2, TP53RK, PTPRH, PLCE1, SIX3, PPM1N, SOX7, CALCRL, ARHGEF15, JAG2, UBE2L6, ARL16, LONRF2, WNT5B, FLRT3, SOX4, RHOU, RHBDL1, SEMA6B, ATP13A2, PTPN2,
SLC11A2, COL1A1, EFNA1, GDF15, ZBTB4, ADAM19, MRPL16, RASL10A, HSP90AB1, ATP13A3, RAB2B, LRFN1, PAK3, CDH11, H3-7, CTBS, RPS27A, ESPNL, DAAM1, RAD21, PPM1L, MKI67, ZNF232, ABI3, AP2S1,
DOK6, CTSK, GRM4, MCM2, OCA2, ARHGEF7, SYNJ2, IGDCC3, MAP2K2, MPDZ, MPP2, LRIG2, PTPRJ, UBE2S, PAIP1, FOXC1, TRIP6, NRCAM, UBE2I, GCN1, LGR6, PLCB1, NCK1, MAP3K1, WAS,
PDZD11, EPHA5, GRIK2, SMO, WHRN, CXCL12, DCUN1D4, PTPRC, NRG1, PTK2, TRIB3, GATA2, SHC4, SP7, FKBP6, PJA1, CTF1, GLI2, RASD1, HOXB3, NOS3, TBKBP1, IRS4, SH3PXD2B, IRX3,
LRRTM4, TBX5, SPDEF, PTPRA, PDZK1, SFRP1, CDK4, DOK7, DOK2, MYF5, CRKL, PGF, SASH1, TIMELESS, GAPDH, FMN2, PIDD1, GEM, IRS1, CNMD, PATJ, GSK3A, TBC1D3, RASGRF1, OPHN1,
ATP2B1, TIMP3, DNM1, ANKRD26, OS9, PKP4, DLG5, ANKEF1, FLT4, RYK, DDX53, CLTA, ENG, ARF3, RBM19, TAB1, PLCB2, PAK1, VCAM1, CDC34, EYA2, KIAA1614, INPP5K, PPP2R5C, SHC3,
PDLIM1, ALDH18A1, SEMA5A, CBL, NCSTN, CFL2, MAP3K6, PTPN11, TONSL, PTPN5, IHH, ABL1, SEMA4B, INPP5E, YWHAB, BDNF, DLL3, AP2A1, KANK2, SAMD5, SYNJ2BP, PKMYT1, GATA6, LRCH4, RHOT2,
ABL2, ZNF140, ERBB4, SIX5, RAB39B, LRRTM2, TBC1D26, IPMK, PAX7, RPS6KB1, ARL3, NRROS, PP2D1, TNMD, FGF13, MCAM, ARL14, PLXNA2, REM2, HGS, TEAD2, LRRC66, SELE, SPARC, NHERF2,
DOK3, DLL4, NLGN1, ITGA3, PDGFB, WFDC1, DVL3, GFAP, RABL2B, ITGB1, UBE2N, ETNK2, RND2, FZD1, HEY1, RAB34, PDGFRA, FRS2, FAM174C, PCDH11X, DNAJC27, YWHAG, CTTN, TPTE2, MAPK6,
SOST, GRIA1, TMEM100, PI4KB, EFNA4, SYNJ1, BMP4, FKBP4, CNKSR2, GRID2, TRIB1, DOK4, MDK, VAPB, VRK2, PLCH1, LRIG3, ELF1, RHOT1, DLG1, DIRAS3, PI3, FN1, PTPN14, UNC5B,
CALD1, TP53, BRD9, ANKDD1B, ANGPTL1, IL13, TAF3, TJP1, EPHB1, NECTIN4, ARHGEF16, UBE2D1, PPP3CA, ALB, CRB2, EIF4G1, ANKRD65, IL6, PPP6C, FGFR3, YWHAZ, TAMALIN, FBLIM1, PDCD10, SEMA6D,
TAF7, MAGI1, RHOB, PPM1A, PPEF1, YWHAH, AP1S2, BMP2, PPP5D1P, RABGEF1, SLIT2, APH1A, RAB39A, PTHLH, HNF4A, SHANK1, RBM15B, PAG1, LEF1, DCN, WNT2, RAB2A, PPP2R5A, TAF7L, LEFTY2,
ATP2B2, FHDC1, PTPN20, CLIC1, DERL2, DLL1, FZD7, PDP1, PROM1, INHA, MYOG, CSNK1G2, AXL, MMP10, FKBP14, ATXN2L, RGS5, CLTC, SMAD6, ALCAM, USH1C, EPHA10, CASK, RAD21L1, CDH6,
EFNB3, SOX17, PTPN18, UBE2D4, XRCC3, CDK2, KIFC1, EIF4G2, EGFLAM, SLC35B1, NR2E1, CSF1, DCLK1, MAP3K5, DUSP29, ARF4, ZNF529, PAK5, PKM, BRD7, FGFR1, FZD8, SEMA4F, NOTCH4, ITSN1,
NCKAP1L, TIE1, GIGYF2, RHOD, PAX3, PARP1, TNS3, DSP, INPP5J, MAPRE3, ADGRB2, RGS18, CAMK2D, MAP2K1, RTKN, GRAP, SDC1, PITRM1, FOXD3, ANK3, ATCAY, KLF4, PICK1, AMH, VPS35,
CHKA, LEFTY1, LRRC4C, SMARCC1, TBX20, GRIK4, PSEN1, FAT1, DIP2B, CETN3, FKBP1B, KIF4A, PIK3CA, SH2D1B, TNS4, PTPRT, EMCN, SCGB2A2, NOTCH2, CHN1, KDR, UBE2E3, AURKB, SAMSN1, INPP5D,
EYS, MYL11, ERBIN, MIB1, STAT5B, KDM6B, NOTCH1, DIP2A, SDC3, JUN, ADAM15, ATAD2B, PLXNB1, EFNB2, ICAM1, HEY2, RGS16, ANKRD17, HSPBP1, PUM2, EPOR, SDK2, MRAP2, AGRN, EPHA6,
PCDHA2, LRRC4B, STAM, RHEB, ITGAV, FYN, SNAI1, KIF14, NRXN2, GRIK3, GJC2, SPRED1, OLFM4, RASL10B, EGR1, PPP1CA, HACE1, LOX, LSM3, SIX6, HOXD3, LHX2, MAPK1, LGR4, WNT7A,
SMTNL2, TRIB2, PTPN13, HUWE1, WNT7B, PPP1CC, IGFBP7, RBPJ, DOK1, PROZ, FMNL1, RTKN2, GRIP2, GRIA2, PPP3CC, E2F2, RAB11B, TRRAP, VASP, MELK, CCL2, PHLPP2, PLXNA3, FRAT1, MED12L,
TIMP2, ARL1, DERL3, CASKIN2, RAB36, TBC1D3L, RAP2C, ATF6, TGFB1I1, LRRC4, TNRC6C, HUNK, RAB12, AP2A2, CTNND2, TNFSF11, PLCG2, SPP1, APLNR, SPRY1, TCF7L2, PSMA7, UBE2G1, PPP1CB, SHC1,
CLTB, RASGRF2, EPHA2, ALG1, TBC1D3H, ASB13, RHOC, NGF, BAZ1B, IGSF9B, ARHGEF26, AZI2, RND1, ELF2, EPAS1, EPHB3, MIB2, ARL6, POSTN, DLG4, SDC2, TSSK1B, NRAS, RNASEL, SMAD4,
CARD10, GJA1, BIRC5, MAP2K7, BMP3, PTPRM, GDF3, PODXL, TRAF7, SEMA3G, TWIST1, NOTCH2NLA, GLI3, PPEF2, NTNG1, SMARCD1, ROS1, CCN2, GRIN2A, PLXNB2, PTPN22, SFRP2, EPHA7, HECTD1, PARD6A,
ITGB5, ARL4A, GIGYF1, BOK, CCND1, MET, TRAP1, CERS1, PPP4C, TNKS2, PCDH8, ABI1, RSU1, ERG, STAT2, RRAS2, GRM5, RASL12, RAB4B, RGS9, ARF6, APC, TLR4, OMG, ADAM9,
PERP, ZNF362, CD4, PPTC7, COL4A1, RAP2B, MAPK15, UAP1L1, MYC, FKBP3, RAB25, PDZRN4, DCX, ARL4D, RABL2A, RND3, CNKSR1, UFSP1, PDZD7, ITGA5, ANKRD61, DAB1, SMARCE1, PLCD4, RERE,
DUSP4, MYF6, STAM2, CASP3, PTPRU, CAMK2A, RHOF, A1BG-AS1, SNAI2, BMP6, FZD2, CNTN1, LRP6, STAT4, RHOH, PTPN1, ETV4, LGR5, KIF1A, PPP2CA, SELPLG, TUBGCP6, RSPO1, FOXG1, KIF22,
STK38L, TEK, TBC1D3F, INS-IGF2, KIF23, CHN2, SEMA6A, RRAS, SLF1, LRRIQ1, RHOQ, PTPRZ1, FLT1, FKBP8, UBE2C, SEMA3D, RET, PUM1, ALX3, ATR, MYOD1, ATP2B4, RHOA, RHBDL3, PTH,
CDK13, NTF4, ACVRL1, KIF20A, DUSP6, UBE2B, PLXNC1, TRAF4, IL16, PTK2B, FKBP1A, RGS8, RTN4, PLXND1, ISM1, CDH2, FKBP5, EFNA5, KIT, CPLANE2, FOXA3, UNC5A, HOXA9, PLCL1, VEGFB,
KRIT1, ANGPT2, HIF1A, SASH3, FLI1, VEGFA, RHOBTB3, NTN1, GYS2, ANK2, EPHA3, PRDM6, DMKN, KALRN, PTPN4, PDZD2, NKX2-1, IGHV3-15, NLGN2, HSPG2, STAT6, KLHL29, GRIN1, VEGFD, PCDHGA5,
SEMA3F, LRIT1, ATP2B3, USP6NL, RIPK4, KIF18B, TGFB3, PTPRF, PROX1, CDK12, GDF9, ARL8B, WNT11, PIK3CB, RAD51, RGS20, TTC13, RUNX2, UBE2A, GRIN3B, INF2, KITLG, FOXC2, EPS15, RALA,
STAT5A, HMGB1, RAB42, RGS21, UBE2U, SSR4, NOTCH3, FGF22, UBE2Z, ARL15, SHC2, PLXNA1, MYL12A, WNT16, EGF, ELF3, STK40, RGS17, GJA5, SMARCD3, PIM3, GOPC, APP, EPHA4, RHOJ,
PLCG1, VASN, BMP10, YAP1, DVL2, IGHV3-11, PSENEN, CBLC, WASL, VPS41, PTPRN, FOS, MAPK4, NR4A2, GAS7, GRIP1, SLIT3, VWF, DIP2C, ITGA8, INHBC, LRRN1, LGALS12, IGLL5, E2F7,
LMO2, IGF1, RAP1A, NR2F2, LRGUK, GDF7, LRIG1, PTPRR, ROBO1, ARL4C, MAPK7, SDAD1, ZNF483, CAMK2B, ATXN2, H2AZ1, CENPA, RAB4A, EPO, UBE2R2, CLTCL1, KIF26A, KDM6A, DHH, DUSP9,
TNK1, NLGN3, SEMA6C, FXYD1, MXRA5, UAP1, GNA13, TSSK2, PCDHA12, RAB11A, ARL17A, VCL, ARL9, RBM15, ITPKC, WDR64, AXIN1, SMARCD2, WNT9B, TNFRSF11A, FZD4, ANKRD53, CHKB, VAX2, EPHB6,
PLEC, CDKN2A, SLC45A2, MAGI3, RAC2, ABI2, PLCD3, PLCZ1, RHOG, ANGPT1, NKX2-5, DERL1, ILK, PSEN2, GATA1, PPP3CB, ID1, GRB7, NIM1K, RELN, CYTIP, NF1, PPP2R2C, CTNNA1, THBS1,
LRIT3, SCRIB, PDGFRB, PTPRB, DSCAM, SMAD2, FKBP1C, ESR1, PDPK1, NME8, SLC2A1, ROBO3, STK11, GRAPL, TBC1D3D, SPEN, CCL7, ZNF768, MOSPD3, PCOLCE, PLXNB3, FRK, BPHL, MYSM1, CBLB,
TPBG, GNA12, CFL1, JUP, BAZ1A, BGN, SOX9, RGS19, UBE2E1, CAV1, KAT5, ROBO4, BRD4, ELF4, SEMA3C, TNF, NTRK2, DKK1, TSSK6, SEMA4C, MYOF, CLEC4G, RGS12, SH2D1A, NTN4,
NRARP, PDZRN3, ROBO2, NR2F1, EIF4G3, RHOBTB2, OGT, DIRAS2, TDG, BMP15, GPN2, ANKRD44, ARL8A, UNK, THBS2, ARL5A, ANKLE1, PALS2, SEMA3A, MAPK3, CDC42, BMP5, MYL10, PTK7, CUL2,
PECAM1, RERG, KRAS, FGFR2, PARD6G, TPTE, WNT1, NRP1, GDF11, NTRK1, TNFRSF11B, PAX6, ETNK1, BUB1B-PAK6, GLIS3, BCAR1, NHERF1, FRS3, PTPRE, ALG2, MUC1, HSP90AA1, GIPC1, CHL1, ZYX,
ALG1L1P, EVL, RAN, CD46, TEX47, GDF5, KLF2, CXCR4, NEO1, RGS2, COL4A2, GDF2, SYT13, FLT3, STAT3, REM1, RASL11B, SCAND1, PPM1E, AR, PAK4, NCKAP1, MAPK13, ALG11, RTN4R,
DCC, SEMA4G, SMAD5, UBE2E2, CTNNB1, EPHB2, CTHRC1, PTPRS, ADAM17, PPP5C, SYNPO2, KIDINS220, TCF7L1, GDF10, CASKIN1, TNS2, CLDN1, ARL13B, RPL10, FKBP11, KIF26B, RASD2, PXN, LRRTM1, SPRED3,
JAG1, PTPN23, PRKAA1, NRXN1, GAK, ADGRA3, INHBE, HELZ2, TSSK3, CDK8, SEMA7A, TOR3A, GATA3, CLCN7, SETBP1, RAI14, ARL17B, NODAL, EGFL7, BRF1, PAK2, ASCL1, PTCH1, KIF1B, USP32,
MAPRE2, PARD6B, SRF, RGS4, PPM1D, AP2M1, NHERF4
